chondroitin sulfate proteoglycan biosynthetic process (GO:0050650)
Caenorhabditis elegans, WormEnrichr library GO Biological Process AutoRIF Predicted zscore

Set type: genes predicted for the term from their co-expression with genes already linked to it

Genes (200):
cept-2, efa-6, ced-3, hxk-1, Y65A5A.2, him-6, cpg-2, mip-2, oops-1, ima-2, ztf-20, C50E3.5, W08F4.3, wago-4, T01C3.3, glp-1, mip-1, oma-2, memi-3, F56C9.6, daz-1, pup-2, Y75B12B.1, puf-8, parp-1,
ubxn-6, sqv-5, wago-1, egg-5, C27D9.1, vit-4, K11H3.4, mex-1, abi-1, Y43E12A.3, ptr-2, F44E7.4, cgh-1, sqv-2, rme-2, pod-1, pygl-1, T07C4.3, T04A8.7, acs-19, acs-13, ubxn-3, maph-1.2, npp-14, lin-41,
puf-3, wee-1.3, R04D3.3, Y41D4B.4, H05L14.2, pipp-4P, R119.1, cey-3, gldi-2, marc-3, hrpk-1, mrp-7, dgtr-1, usip-1, ima-1, ptc-1, F12E12.6, cpb-3, rev-3, egg-6, cul-3, vit-5, K04C1.5, lotr-1, C17H12.2,
cpn-1, cdc-48.1, gld-4, egg-2, vps-35, ife-3, perm-1, egg-3, rpl-11.1, T24D1.3, cyp-31A2, skpo-1, puf-10, Y59A8B.21, dab-1, ntl-2.2, zyg-11, B0432.8, dro-1, klc-1, nefr-1, orc-1, R10H10.7, F31F6.2, chs-1,
Y57A10A.31, Y102A5C.5, rml-1, F31F6.1, cbd-1, car-1, cdc-48.2, acs-4, msh-6, rpn-1, cye-1, gln-5, sqv-4, clk-2, Y54G11A.1, par-3, kca-1, T23H2.3, F54D11.3, Y56A3A.16, slmp-1, inpp-4B, vit-3, ent-5, cpg-1,
cey-2, zim-3, cpg-3, C06A1.4, dpf-5, gyg-2, R07B7.2, D1044.6, zwl-1, usp-4, mrp-4, bath-40, hrde-1, dagl-2, par-4, K11H3.8, ZK637.6, C14B1.7, vha-7, C01F1.6, egg-1, F43D2.2, gld-1, tcc-1, uba-1,
egg-4, rga-3, sqv-1, rskn-1, mex-5, nemp-1, mre-11, glh-2, cpar-1, T19B4.5, xnd-1, K09D9.12, kars-1, E02H9.7, F54E12.2, wdr-5.3, cyp-31A5, memi-2, rnp-8, gla-3, puf-11, elli-1, sep-1, T21B10.3, plk-3,
T10C6.7, scav-2, gfat-2, F55A11.7, F31F6.3, gldi-5, Y53C12A.11, ppm-1.A, T05H10.1, hpo-40, memi-1, npp-9, gfat-1, acly-2, puf-5, tdc-1, tbcd-1, vit-6, K12D12.5, cyld-1, cyp-31A3, zyg-9, W06B4.1, deps-1, nos-1
